Organism: Homo sapiens
Source: DisGeNET, all sources
Class: Finding

Score 0.1 to 0.3 (17):
ABL1 ACP5 EYA1 FBN1 FGFR2 GJA1 PDGFRB POLE SIM1 TWIST1 TRRAP TP63 HYOU1 SATB2 SCARF2 CCNQ RNU4ATAC

Disease: Narrow nose
UMLS: C0426422
